Phenotype: gill filament
Species: Danio rerio
Database: ZFIN single-gene phenotypes, by affected structure or process
Description: Portion of tissue that projects outward from the gill and is a thread-like, soft, red respiratory and excretory structure.
Identifier: ZFA:0000667
Synonyms: gill filaments
Parent terms: is a anatomical entity; is a portion of tissue; part of gill
Child terms with annotated genes: filamental artery (1)
Aspect: zebrafish anatomy

Genes whose perturbation gives this phenotype (7):
- b4galt7 (beta-1,4-galactosyltransferase 7): (heparan sulfate decreased distribution) AB + MO2-b4galt7 ZDB-PUB-191223-18
- f10 (coagulation factor X): (hemorrhagic) f10<mi4003/mi4003> ZDB-PUB-170604-2
- foxp3a (forkhead box P3a): (T cell increased amount) foxp3a<vcc6/vcc6>; vcc4Tg/+ ZDB-PUB-170404-18; (swollen) foxp3a<vcc6/vcc6> ZDB-PUB-170404-18
- il10 (interleukin 10): (increased thickness) il10<e46/e46> ZDB-PUB-200710-18
- marcksa (myristoylated alanine-rich protein kinase C substrate a): (epithelium disorganized) WT + MO1-marcksa ZDB-PUB-110803-56; (chondrocyte absent) WT + MO1-marcksa ZDB-PUB-110803-56; (malformed) WT + MO1-marcksa ZDB-PUB-110803-56
- rhcgb (Rh family C glycoprotein b): (absent) rhcgb<ot202/ot202> ZDB-PUB-191220-6
- slc9a3.2 (solute carrier family 9 member A3, tandem duplicate 2): (absent) slc9a3.2<ot201/ot201> ZDB-PUB-200208-3; (absent) slc9a3.2<ot201/ot201> ZDB-PUB-191220-6

Further genes annotated to more specific terms (1):
- eng (endoglin)
